# ATN1

Organism: Homo sapiens
Source: Harmonizome dataset Hub Proteins Protein-Protein Interactions
Set type: hub protein
Association: protein-hub protein associations from aggregated protein-protein interaction data
Measurement: association by data aggregation

atrophin 1. Dentatorubral pallidoluysian atrophy (DRPLA) is a rare neurodegenerative disorder characterized by cerebellar ataxia, myoclonic epilepsy, choreoathetosis, and dementia. The disorder is related to the expansion from 7-23 copies to 49-75 copies of a trinucleotide repeat (CAG/CAA) within this gene. The encoded protein includes a serine repeat and a region of alternating acidic and basic amino acids, as well as the variable glutamine repeat. Alternative splicing results in two transcripts variants that encode the same protein. [provided by RefSeq, Feb 2010] (NCBI Entrez Gene Database, 1822)

Genes (109):
AGRN, ALG13, ARF3, ATN1, ATRX, BAG6, BAIAP2, CACNB1, CASP1, CASP3, CBFA2T2, CBFA2T3, CDK1, CDK2, CHRD, CPAP, CRACR2A, CRIP2, CSNK1E, CSNK2A1, CTNND2, DMPK, DVL1, DVL2, ECM1,
EFEMP1, EFEMP2, EWSR1, FBLN1, FBLN2, FBLN5, GAPDH, GCC1, GIGYF1, GIGYF2, GRN, GSK3B, HSPG2, IRF9, ITCH, JAG2, KAT6A, KAT6B, KAT7, KRT31, KRTAP4-12, LENG8, LRP2, LTBP1, LTBP4,
LYST, MAGI1, MAGI2, MAP7D1, MAPK1, MAPK10, MAPK14, MAPK8, MBP, MDFI, MEGF11, MEGF6, MEGF8, NCK2, NELL1, NELL2, NOC2L, NR2E1, PCSK5, PDCD6IP, PFKL, PLEKHA5, PLSCR1, PRRC2A, PRRC2B,
PSMA3, PSME3, RAD54L2, RBFOX1, RBFOX2, RBM10, RBPMS, RCHY1, RERE, RHOXF2, RNF31, RPS6KA3, RUNX1T1, SFPQ, SIAH1, SIAH2, SLIT1, SPAG5, SSPOP, STXBP4, SYVN1, TEP1, TLE1, TLE5, TRIP6,
USP54, VIM, WASF2, WDR5, WWP1, WWP2, ZMYND8, ZNF862, ZSWIM8

Link: http://www.ncbi.nlm.nih.gov/gene/1822
